Disease: long QT syndrome 5
Species: Homo sapiens
Database: Alliance of Genome Resources disease annotations
Description: A long QT syndrome that has material basis in dominant inheritance of mutation in the KCNE1 gene on chromosome 21q22.12.
Identifier: DOID:0110647
Synonyms: LQT5
Parent terms: is a autosomal dominant disease; is a digenic disease; is a long QT syndrome
Evidence codes: IAGP association of genotype and phenotype

Associated genes (1):
- KCNE1 (potassium voltage-gated channel subfamily E regulatory subunit 1): implicated, IAGP
